retrograde axonal transport
Homo sapiens, miEAA, miRPathDB GO Biological process mature

microRNAs (3):
hsa-miR-103a-3p, hsa-miR-32-5p, hsa-miR-9-5p
